negative regulation of signal transduction by p53 class mediator
Homo sapiens, Gene Ontology annotations

Any process that stops, prevents or reduces the frequency, rate or extent of signal transduction by p53 class mediator.

Identifier: GO:1901797
Synonyms: down regulation of signal transduction by p53 class mediator; down-regulation of signal transduction by p53 class mediator; downregulation of signal transduction by p53 class mediator
Parent terms: is a regulation of signal transduction by p53 class mediator; is a negative regulation of intracellular signal transduction
Regulates: negatively regulates signal transduction by p53 class mediator
Child terms with annotated genes: negative regulation of DNA damage response, signal transduction by p53 class mediator (15); negative regulation of intrinsic apoptotic signaling pathway by p53 class mediator (22)
Aspect: biological process
Evidence codes: IDA direct assay; IEA electronic annotation; IMP mutant phenotype; TAS traceable author statement

Genes annotated directly (15):
- AARS1 (alanyl-tRNA synthetase 1): involved in, IDA PMID:38653238
- CSNK2A1 (casein kinase 2 alpha 1): involved in, IDA PMID:18548200
- HAPSTR1 (HUWE1 associated protein modifying stress responses): involved in, IMP PMID:33660365
- LINC01134 (long independently transcribed non-coding RNA 1134): involved in, IDA (part of positive regulation of cell population proliferation; part of positive regulation of cell growth) PMID:35477447
- MDM2 (MDM2 proto-oncogene): involved in, IDA PMID:16173922; IDA PMID:18548200; TAS PMID:23150757; IDA PMID:25384516; 1 more
- MDM4 (MDM4 regulator of p53): involved in, IDA PMID:25384516; IEA
- MLXIPL (MLX interacting protein like): involved in, IMP PMID:19995986
- MORN3 (MORN repeat containing 3): involved in, IDA PMID:29681526
- NOP53 (NOP53 ribosome biogenesis factor): involved in, IEA
- RAD54B (RAD54 homolog B): involved in, IDA PMID:25384516
- RFFL (ring finger and FYVE like domain containing E3 ubiquitin protein ligase): involved in, IMP PMID:17121812; IEA
- RNF34 (ring finger protein 34): involved in, IMP PMID:17121812; IEA
- SIRT1 (sirtuin 1): involved in, IDA PMID:29681526
- TAF1 (TATA-box binding protein associated factor 1): involved in, IDA (has input MDM2) PMID:18548200
- TAF3 (TATA-box binding protein associated factor 3): involved in, IDA PMID:18549481; IEA

Further genes annotated to more specific terms (26):
- SNAI1 (snail family transcriptional repressor 1)
- ZNF385A (zinc finger protein 385A)
- PRKN (parkin RBR E3 ubiquitin protein ligase)
- CD44 (CD44 molecule (IN blood group))
- PPEF1 (protein phosphatase with EF-hand domain 1)
- TAF9B (TATA-box binding protein associated factor 9b)
- ARMC10 (armadillo repeat containing 10)
- CD74 (CD74 molecule)
- DYRK1A (dual specificity tyrosine phosphorylation regulated kinase 1A)
- BCL2 (BCL2 apoptosis regulator)
- MIF (macrophage migration inhibitory factor)
- PSMD10 (proteasome 26S subunit, non-ATPase 10)
- TWIST1 (twist family bHLH transcription factor 1)
- KDM1A (lysine demethylase 1A)
- BCL2L12 (BCL2 like 12)
- PTTG1IP (PTTG1 interacting protein)
- ATAD5 (ATPase family AAA domain containing 5)
- YJU2 (YJU2 splicing factor homolog)
- MIR21 (microRNA 21)
- MUC1 (mucin 1, cell surface associated)
- SNAI2 (snail family transcriptional repressor 2)
- MARCHF7 (membrane associated ring-CH-type finger 7)
- TAF9 (TATA-box binding protein associated factor 9)
- ING2 (inhibitor of growth family member 2)
- DYRK3 (dual specificity tyrosine phosphorylation regulated kinase 3)
- TRIAP1 (TP53 regulated inhibitor of apoptosis 1)
